Compound: MECLIZINE
Species: Homo sapiens
Database: Probes & Drugs

Targets (35):
- MEN1 (menin 1): biochemical pActivity 5.8
- ALOX15 (arachidonate 15-lipoxygenase): biochemical pActivity 4.6
- HTR2A (5-hydroxytryptamine receptor 2A): biochemical pActivity 6.38
- HRH1 (histamine receptor H1): antagonist; biochemical pActivity 5.96; drug target
- OPRM1 (opioid receptor mu 1): biochemical pActivity 4.75
- KCNH2 (potassium voltage-gated channel subfamily H member 2): biochemical pActivity 6.11
- ADRA1A (adrenoceptor alpha 1A): biochemical pActivity 5.52; cellular pActivity 4.8
- HIF1A (hypoxia inducible factor 1 subunit alpha): biochemical pActivity 4.9
- SLC6A4 (solute carrier family 6 member 4): biochemical pActivity 4.79
- GAA (alpha glucosidase): biochemical pActivity 4.3
- ADRA2A (adrenoceptor alpha 2A): biochemical pActivity 5.31
- CYP3A4 (cytochrome P450 family 3 subfamily A member 4): biochemical pActivity 4.9
- DRD1 (dopamine receptor D1): biochemical pActivity 5.01
- OPRK1 (opioid receptor kappa 1): biochemical pActivity 5.03
- MAPK1 (mitogen-activated protein kinase 1): biochemical pActivity 5.45
- ADRA2C (adrenoceptor alpha 2C): biochemical pActivity 5.26
- DRD3 (dopamine receptor D3): biochemical pActivity 6.02
- CHRM2 (cholinergic receptor muscarinic 2): biochemical pActivity 4.58
- NR1I3 (nuclear receptor subfamily 1 group I member 3): inverse agonist, antagonist; biochemical pActivity 7.16; cellular pActivity 7.2
- LMNA (lamin A/C): biochemical pActivity 4.9
- HPN (hepsin): biochemical pActivity 5.7
- CNR1 (cannabinoid receptor 1): biochemical pActivity 5.74; cellular pActivity 5.1
- KMT2A (lysine methyltransferase 2A): biochemical pActivity 5.8
- SLC6A3 (solute carrier family 6 member 3): biochemical pActivity 5.22
- DRD4 (dopamine receptor D4): biochemical pActivity 5.37
- ADORA3 (adenosine A3 receptor): biochemical pActivity 5.12
- HTR2B (5-hydroxytryptamine receptor 2B): biochemical pActivity 5.94; cellular pActivity 4.96
- DRD2 (dopamine receptor D2): biochemical pActivity 5.51
- HRH2 (histamine receptor H2): biochemical pActivity 5.84
- GHSR (growth hormone secretagogue receptor): biochemical pActivity 4.39
- FBXO3 (F-box protein 3): biochemical pActivity 4.72
- PDE3A (phosphodiesterase 3A): biochemical pActivity 4.61
- SLC6A2 (solute carrier family 6 member 2): biochemical pActivity 5.49
- CHRM1 (cholinergic receptor muscarinic 1): cellular pActivity 4.72
- RORC (RAR related orphan receptor C): biochemical pActivity 4.82
